hsa-miR-548t-3p
Homo sapiens, DIANA-TarBase v9

Targets supported by HITS-CLIP (2):
ZSWIM6, STK26
